Organism: Homo sapiens
Source: DSigDB
Evidence: PubChem bioassay activity

Targets (2):
- EHMT2 (euchromatic histone lysine methyltransferase 2): Potency 1.122 uM
- BAZ2B (bromodomain adjacent to zinc finger domain 2B): Potency 44.6684 uM

Compound: S-nitrosoglutathione
